# Substance-Related Disorders

Organism: Homo sapiens
Source: DisGeNET, all sources
Class: Mental or Behavioral Dysfunction

Score 0.3 or more (115):
ADARB2 ATP1B1 CDH13 CFTR CHRM2 CHRNA5 CNR1 CYP2D6 DDX1 DNAH8 DOCK1 DRD2 DSCAM EHHADH ETV6 FAAH FHIT GRIA4 GRIK2 GRM5 GRM7 INSR AFF3 ABLIM1 MSRA
MYO6 NPY NRCAM OPRD1 OPRM1 PBX1 PDE1C PMAIP1 PRKCE PRKCH QSOX1 RAD51B SLC6A4 SLC10A2 SLC22A3 EIPR1 CSRP3 BCAR3 MKNK1 PRPF4 PIWIL1 NRXN3 AKAP7 CXCL14 CHD1L
SLK FARP1 PATJ ABCC4 KLF12 PLA2R1 LIMCH1 SAMD4A XPO6 FKBP15 SYNE1 RHBDD3 TIAM2 FAM184B CTNNA3 CD274 NME7 POLR1D SLC45A2 MPC1 CHCHD3 APPL2 CCDC91 PACS1 FRMD4A
WDR11 PARVA MYO5C TENM2 GBA3 XYLT1 CSMD1 CDCP1 PCDH15 FAM184A ZNF385D TTC21B THSD4 SEMA6D CSRNP3 ZNF606 FHOD3 COLEC12 LRMDA RTL6 HYCC1 AGBL4 ZNF804A CADPS2 SLC2A13
XKR4 CSMD3 ANO4 BPIFA2 MACROD2 MPP7 SPMIP5 LDLRAD3 OR51E1 C19orf18 ZNF366 CERS6 HSPA12A TMPRSS7 C5orf63

Score 0.1 to 0.3 (9):
FASLG GSK3B HTR2C PTEN SLC18A2 NCK2 KAT2B NFASC PKNOX2

Score below 0.1, mostly text-mined (4):
BDNF, ANK3, HTR2B, OSR1

UMLS: C0236969
